PDHA1 (Homo sapiens): relations recorded in curated interaction databases

PDHA1 interacts with AARS2 (BioGRID) [PMID 34079125]; AASS (BioGRID) [PMID 34079125]; ABCB10 (BioGRID) [PMID 34079125]; ABCB7 (BioGRID) [PMID 34079125]; ABCD3 (IntAct/BioGRID) [PMID 29128334]; ABCE1 (BioGRID) [PMID 25659154]; ABHD10 (BioGRID) [PMID 34079125]; ACAA1 (IntAct/BioGRID) [PMID 29128334]; ACAD9 (BioGRID) [PMID 32877691, 34079125]; ACADM (BioGRID) [PMID 34079125]; ACADSB (BioGRID) [PMID 34079125]; ACAT1 (IntAct/BioGRID) [PMID 24486017, 29128334, 34079125]; ACE2 (BioGRID) [PMID 34709727, 36057605]; ACIN1 (IntAct/BioGRID) [PMID 29128334]; ACO2 (BioGRID) [PMID 34079125]; ACOT1 (BioGRID) [PMID 34079125]; ACOT2 (BioGRID) [PMID 34079125]; ACOT8 (IntAct/BioGRID) [PMID 29128334]; ACOT9 (BioGRID) [PMID 34079125]; ACSF3 (BioGRID) [PMID 34079125]; ACSS1 (BioGRID) [PMID 34079125]; ACTB (BioGRID) [PMID 31536960]; ACTN4 (IntAct/BioGRID) [PMID 29128334]; ADAR (IntAct/BioGRID) [PMID 29128334]; ADD1 (IntAct/BioGRID) [PMID 29128334].
PDHA1 interacts with ADRB2 (BioGRID) [PMID 23798571]; AFG3L2 (BioGRID) [PMID 34079125]; AGPS (IntAct/BioGRID) [PMID 29128334, 31536960]; AGTRAP (IntAct/BioGRID) [PMID 29128334]; AHCY (IntAct) [PMID 28877994]; AIFM1 (IntAct/BioGRID) [PMID 29128334]; AIMP1 (IntAct/BioGRID) [PMID 29128334]; AK2 (IntAct/BioGRID) [PMID 29128334]; AK3 (BioGRID) [PMID 34079125]; AK4 (BioGRID) [PMID 34079125]; AKT2 (IntAct) [PMID 27505672]; ALAS1 (BioGRID) [PMID 34079125]; ALDH18A1 (BioGRID) [PMID 34079125]; ALDH1B1 (BioGRID) [PMID 34079125]; ALDH1L2 (BioGRID) [PMID 34079125]; ALDH2 (BioGRID) [PMID 34079125]; ALDH7A1 (BioGRID) [PMID 34079125]; ALDH9A1 (BioGRID) [PMID 34079125]; ALYREF (IntAct/BioGRID) [PMID 29128334]; AMOT (IntAct/BioGRID) [PMID 29128334]; ANGEL2 (BioGRID) [PMID 34079125]; ANKRD34C (BioGRID) [PMID 31536960]; ANLN (BioGRID) [PMID 31586073]; ANXA11 (BioGRID) [PMID 26344197]; ANXA2 (IntAct/BioGRID) [PMID 29128334].
PDHA1 interacts with APOE (BioGRID) [PMID 31536960]; ARHGAP39 (BioGRID) [PMID 32203420]; ARHGEF1 (BioGRID) [PMID 35831314]; ARHGEF16 (BioGRID) [PMID 32203420]; ARL2 (BioGRID) [PMID 34079125]; ARPC4 (IntAct/BioGRID) [PMID 29128334]; ASAP1 (BioGRID) [PMID 35831314]; ASL (BioGRID) [PMID 22863883]; ASPH (BioGRID) [PMID 31536960]; ATAD3A (IntAct/BioGRID) [PMID 29128334, 34079125]; ATAD3B (IntAct/BioGRID) [PMID 29128334]; ATG101 (BioGRID) [PMID 20562859]; ATP1A1 (IntAct/BioGRID) [PMID 29128334, 34079125]; ATP1B1 (BioGRID) [PMID 26344197]; ATP2A1 (IntAct/BioGRID) [PMID 29128334]; ATP2A2 (IntAct/BioGRID) [PMID 29128334, 31536960]; ATP5F1A (BioGRID) [PMID 31536960, 34079125]; ATP5F1B (IntAct/BioGRID) [PMID 28892042, 31536960, 34079125]; ATP5F1C (BioGRID) [PMID 31536960, 34079125]; ATP5IF1 (BioGRID) [PMID 34079125]; ATP5MF-PTCD1 (BioGRID) [PMID 34079125]; ATP5PB (BioGRID) [PMID 34079125]; ATP5PD (IntAct/BioGRID) [PMID 29128334]; ATP5PF (BioGRID) [PMID 34079125]; ATP5PO (IntAct/BioGRID) [PMID 29128334].
PDHA1 interacts with ATP6V1A (BioGRID) [PMID 31536960]; ATPAF1 (BioGRID) [PMID 34079125]; AUH (BioGRID) [PMID 32877691]; BABAM1 (IntAct/BioGRID) [PMID 19615732]; BAG1 (BioGRID) [PMID 34428256]; BCKDHA (BioGRID) [PMID 31536960, 34079125]; BCKDK (BioGRID) [PMID 34079125]; BCS1L (BioGRID) [PMID 34079125]; BIRC3 (BioGRID) [PMID 30948266]; BSG (BioGRID) [PMID 34709727]; C1QBP (IntAct/BioGRID) [PMID 28892042, 34079125]; CABYR (BioGRID) [PMID 34079125]; CALD1 (IntAct/BioGRID) [PMID 29128334]; CALM1 (IntAct/BioGRID) [PMID 29128334]; CALM2 (IntAct/BioGRID) [PMID 29128334]; CALM3 (IntAct/BioGRID) [PMID 29128334]; CALR (BioGRID) [PMID 31536960]; CANX (BioGRID) [PMID 31536960]; CAPZA2 (BioGRID) [PMID 35831314]; CAPZB (BioGRID) [PMID 35831314]; CARS2 (BioGRID) [PMID 34079125]; CBL (BioGRID) [PMID 36470425]; CCDC90B (BioGRID) [PMID 32877691]; CCT2 (IntAct/BioGRID) [PMID 29128334]; CCT8 (IntAct/BioGRID) [PMID 29128334].
PDHA1 interacts with CDK11A (IntAct/BioGRID) [PMID 29128334]; CDK5RAP1 (BioGRID) [PMID 34079125]; CDK5RAP2 (IntAct) [PMID 35709258]; CDK9 (BioGRID) [PMID 27684187]; CEBPB (BioGRID) [PMID 35831314]; CEP135 (IntAct) [PMID 35709258]; CFTR (IntAct) [PMID 35156780, 36012204]; CHCHD2 (IntAct/BioGRID) [PMID 29128334]; CHCHD3 (IntAct/BioGRID) [PMID 29128334]; CHD4 (IntAct/BioGRID) [PMID 29128334]; CHMP4C (BioGRID) [PMID 31586073]; CHTOP (IntAct/BioGRID) [PMID 29128334]; CIT (BioGRID) [PMID 31586073]; CKAP4 (IntAct/BioGRID) [PMID 29128334]; CLEC4D (BioGRID) [PMID 34709727]; CLEC4E (BioGRID) [PMID 34709727]; CLPP (BioGRID) [PMID 32628020, 34079125]; CLPTM1L (BioGRID) [PMID 34079125]; CLPX (BioGRID) [PMID 34079125]; CLTC (BioGRID) [PMID 35831314]; CMPK1 (BioGRID) [PMID 34079125]; CNIH4 (BioGRID) [PMID 34079125]; CNTRL (IntAct/BioGRID) [PMID 26638075]; COA3 (BioGRID) [PMID 31536960]; COA7 (BioGRID) [PMID 35831314].
PDHA1 interacts with COLGALT1 (IntAct/BioGRID) [PMID 29128334]; COPA (IntAct/BioGRID) [PMID 29128334]; COQ2 (IntAct/BioGRID) [PMID 29128334]; COQ3 (BioGRID) [PMID 34079125]; COQ5 (BioGRID) [PMID 34079125]; COQ8A (BioGRID) [PMID 34079125]; CORO1C (IntAct/BioGRID) [PMID 29128334, 31536960]; CORO7 (BioGRID) [PMID 34079125]; COX4I1 (BioGRID) [PMID 31536960, 34079125]; COX5A (BioGRID) [PMID 31536960]; COX5B (BioGRID) [PMID 34079125]; COX6C (BioGRID) [PMID 31536960]; COX7A2 (BioGRID) [PMID 31536960]; COX7A2L (BioGRID) [PMID 31536960]; COX7C (BioGRID) [PMID 31536960]; COX8A (BioGRID) [PMID 34079125]; CPSF7 (IntAct/BioGRID) [PMID 29128334]; CPT1A (IntAct/BioGRID) [PMID 29128334]; CRYZ (BioGRID) [PMID 32877691]; CS (BioGRID) [PMID 32877691, 34079125]; CTNNA1 (IntAct/BioGRID) [PMID 29128334]; CTTN (IntAct/BioGRID) [PMID 28877994, 29128334]; CUL3 (IntAct/BioGRID) [PMID 21145461]; CWC15 (IntAct/BioGRID) [PMID 29128334]; CWC22 (IntAct/BioGRID) [PMID 29128334].
PDHA1 interacts with CYB5R1 (BioGRID) [PMID 31536960]; CYB5R3 (IntAct/BioGRID) [PMID 29128334, 31536960]; CYC1 (BioGRID) [PMID 31536960]; CYFIP2 (BioGRID) [PMID 35831314]; DARS2 (BioGRID) [PMID 34079125]; DAZAP1 (IntAct/BioGRID) [PMID 29128334]; DBN1 (IntAct/BioGRID) [PMID 29128334]; DBT (BioGRID) [PMID 34079125]; DCPS (BioGRID) [PMID 22863883]; DDOST (IntAct/BioGRID) [PMID 29128334]; DDX28 (IntAct/BioGRID) [PMID 28892042, 34079125]; DERL2 (IntAct/BioGRID) [PMID 29128334]; DES (IntAct/BioGRID) [PMID 29128334]; DGKE (IntAct/BioGRID) [PMID 17353931]; DHRS4 (IntAct/BioGRID) [PMID 29128334]; DHTKD1 (BioGRID) [PMID 34079125]; DHX30 (IntAct/BioGRID) [PMID 29128334, 34079125]; DIDO1 (BioGRID) [PMID 35831314]; DLAT (IntAct/BioGRID) [PMID 22939629, 26344197, 28892042, 34079125, 35831314]; DLD (IntAct/BioGRID/HPRD) [PMID 14638692, 26186194, 26344197, 28514442, 28892042, 29128334 and 3 more]; DLST (IntAct/BioGRID) [PMID 28892042, 34079125, 35831314]; DNAJA1 (IntAct/BioGRID) [PMID 29128334]; DNAJA2 (IntAct/BioGRID) [PMID 29128334]; DNAJA3 (BioGRID) [PMID 34079125]; DNAJC30 (BioGRID) [PMID 34079125].
PDHA1 interacts with DOCK6 (BioGRID) [PMID 32203420]; DOCK8 (BioGRID) [PMID 32203420]; DSG2 (IntAct/BioGRID) [PMID 29128334]; DSP (IntAct/BioGRID) [PMID 29128334]; DYNC1H1 (IntAct/BioGRID) [PMID 29128334, 35831314]; EARS2 (BioGRID) [PMID 34079125]; ECH1 (BioGRID) [PMID 34079125]; ECHS1 (BioGRID) [PMID 34079125]; ECI2 (IntAct/BioGRID) [PMID 29128334, 34079125]; ECSIT (BioGRID) [PMID 34079125]; EDC4 (IntAct/BioGRID) [PMID 29128334]; EEF1D (IntAct/BioGRID) [PMID 29128334]; EEF1E1 (IntAct/BioGRID) [PMID 29128334]; EEF1G (IntAct/BioGRID) [PMID 29128334]; EEF2 (BioGRID) [PMID 31536960]; EGLN3 (BioGRID) [PMID 26972000]; EIF2S1 (IntAct/BioGRID) [PMID 29128334]; EIF3A (IntAct/BioGRID) [PMID 29128334]; EIF4G1 (IntAct/BioGRID) [PMID 29128334]; EIF6 (BioGRID/HPRD) [PMID 16169070]; ELAC2 (BioGRID) [PMID 34079125]; ELAVL1 (IntAct/BioGRID) [PMID 29128334, 34079125]; EMC2 (BioGRID) [PMID 31536960]; EMC4 (BioGRID) [PMID 31536960]; EMC8 (BioGRID) [PMID 31536960].
PDHA1 interacts with EMD (IntAct/BioGRID) [PMID 29128334]; ERAL1 (IntAct/BioGRID) [PMID 28892042, 34079125]; ESR2 (BioGRID) [PMID 29509190]; ETFA (BioGRID) [PMID 34079125]; ETFB (BioGRID) [PMID 34079125]; ETFRF1 (BioGRID) [PMID 34079125]; EXD2 (BioGRID) [PMID 32877691]; FASN (IntAct/BioGRID) [PMID 29128334]; FASTKD1 (BioGRID) [PMID 34079125]; FASTKD2 (IntAct/BioGRID) [PMID 28892042, 34079125]; FASTKD3 (BioGRID) [PMID 32877691, 34079125]; FASTKD5 (BioGRID) [PMID 32877691, 34079125]; FDXR (BioGRID) [PMID 34079125]; FECH (BioGRID) [PMID 34079125]; FHIP2B (IntAct) [PMID 34882091]; FIP1L1 (IntAct/BioGRID) [PMID 29128334]; FLAD1 (BioGRID) [PMID 34079125]; FLOT1 (IntAct/BioGRID) [PMID 29128334]; FMR1 (IntAct/BioGRID) [PMID 29128334]; FNDC3A (BioGRID) [PMID 32963011]; FOXD4 (IntAct/BioGRID) [PMID 28514442, 33961781]; FOXRED1 (BioGRID) [PMID 34079125]; FUBP1 (IntAct/BioGRID) [PMID 29128334]; FUBP3 (IntAct/BioGRID) [PMID 29128334]; FURIN (BioGRID) [PMID 34709727].
PDHA1 interacts with G3BP1 (IntAct/BioGRID) [PMID 29128334]; GARS1 (BioGRID) [PMID 34079125]; GATD3 (BioGRID) [PMID 32877691, 34079125]; GCDH (BioGRID) [PMID 34079125]; GFM1 (BioGRID) [PMID 32877691, 34079125]; GFM2 (BioGRID) [PMID 32877691, 34079125]; GINS4 (BioGRID) [PMID 22863883]; GLS (BioGRID) [PMID 34079125]; GLUD1 (BioGRID) [PMID 34079125]; GNL3 (IntAct/BioGRID) [PMID 29128334]; GNLY (HPRD) [PMID 14638692]; GOLGA2 (IntAct/BioGRID) [PMID 29128334]; GOLGA3 (IntAct/BioGRID) [PMID 29128334]; GOLGB1 (IntAct/BioGRID) [PMID 29128334]; GRPEL1 (BioGRID) [PMID 34079125]; GRSF1 (BioGRID) [PMID 34079125]; GSTK1 (BioGRID) [PMID 34079125]; GTF2I (BioGRID) [PMID 22939629]; GTPBP10 (BioGRID) [PMID 34079125]; GTPBP6 (BioGRID) [PMID 34079125]; GUF1 (BioGRID) [PMID 34079125]; H1-0 (IntAct/BioGRID) [PMID 29128334]; H1-10 (IntAct/BioGRID) [PMID 29128334]; H2AC18 (IntAct/BioGRID) [PMID 29128334]; H2AC19 (IntAct/BioGRID) [PMID 29128334].
PDHA1 interacts with H2AC4 (IntAct/BioGRID) [PMID 29128334]; H2AC8 (IntAct/BioGRID) [PMID 29128334]; H2BC1 (IntAct/BioGRID) [PMID 29128334]; H2BC11 (IntAct/BioGRID) [PMID 29128334]; H3-3A (IntAct/BioGRID) [PMID 29128334]; H3-3B (IntAct/BioGRID) [PMID 29128334]; H3-4 (IntAct/BioGRID) [PMID 29128334]; H3C1 (IntAct/BioGRID) [PMID 29128334]; H3C10 (IntAct/BioGRID) [PMID 29128334]; H3C11 (IntAct/BioGRID) [PMID 29128334]; H3C12 (IntAct/BioGRID) [PMID 29128334]; H3C13 (IntAct/BioGRID) [PMID 29128334]; H3C14 (IntAct/BioGRID) [PMID 29128334]; H3C15 (IntAct/BioGRID) [PMID 29128334]; H3C2 (IntAct/BioGRID) [PMID 29128334]; H3C3 (IntAct/BioGRID) [PMID 29128334]; H3C4 (IntAct/BioGRID) [PMID 29128334]; H3C6 (IntAct/BioGRID) [PMID 29128334]; H3C7 (IntAct/BioGRID) [PMID 29128334]; H3C8 (IntAct/BioGRID) [PMID 29128334]; HADH (BioGRID) [PMID 34079125]; HADHA (IntAct/BioGRID) [PMID 28892042, 31536960, 34079125]; HADHB (BioGRID) [PMID 31536960]; HARS2 (BioGRID) [PMID 34079125]; HAX1 (IntAct/BioGRID) [PMID 29128334].
PDHA1 interacts with HDAC6 (IntAct/BioGRID) [PMID 26496610]; HDHD5 (BioGRID) [PMID 34079125]; HDLBP (IntAct/BioGRID) [PMID 29128334]; HECTD1 (BioGRID) [PMID 29511261]; HINT2 (BioGRID) [PMID 32877691, 34079125]; HMOX2 (BioGRID) [PMID 31536960]; HNRNPA1 (IntAct/BioGRID) [PMID 29128334]; HNRNPA1L2 (IntAct/BioGRID) [PMID 29128334]; HNRNPAB (IntAct/BioGRID) [PMID 29128334]; HNRNPDL (IntAct/BioGRID) [PMID 22939629, 29128334]; HNRNPH3 (IntAct/BioGRID) [PMID 29128334]; HNRNPL (BioGRID) [PMID 26344197]; HNRNPUL2 (IntAct/BioGRID) [PMID 29128334]; HP1BP3 (IntAct/BioGRID) [PMID 29128334]; HRNR (IntAct/BioGRID) [PMID 29128334]; HSCB (BioGRID) [PMID 33957083]; HSD17B10 (BioGRID) [PMID 22496890, 34079125]; HSD17B4 (IntAct/BioGRID) [PMID 29128334]; HSDL2 (IntAct/BioGRID) [PMID 29128334, 34079125]; HSP90AB3P (IntAct) [PMID 29128334]; HSP90B1 (BioGRID) [PMID 31536960]; HSPA4L (BioGRID) [PMID 35831314]; HSPA5 (IntAct) [PMID 28892042]; HSPA9 (IntAct/BioGRID) [PMID 28892042, 33957083, 34079125]; HSPB1 (IntAct/BioGRID) [PMID 29128334].
PDHA1 interacts with HSPD1 (IntAct/BioGRID) [PMID 28892042, 34079125]; HSPE1 (BioGRID) [PMID 34079125]; HUWE1 (BioGRID) [PMID 25147182]; IARS1 (IntAct/BioGRID) [PMID 29128334]; IARS2 (BioGRID) [PMID 34079125]; IBA57 (BioGRID) [PMID 34079125]; IDH2 (BioGRID) [PMID 34079125]; IDH3B (BioGRID) [PMID 34079125]; IFI16 (BioGRID) [PMID 31665637]; IFITM1 (BioGRID) [PMID 34709727]; IK (IntAct/BioGRID) [PMID 29128334]; ILF2 (IntAct/BioGRID) [PMID 29128334]; IMMT (IntAct/BioGRID) [PMID 29128334, 31536960]; INA (IntAct/BioGRID) [PMID 29128334]; INS (BioGRID) [PMID 32457219]; IRS4 (IntAct/BioGRID) [PMID 29128334]; ISCU (BioGRID) [PMID 34079125]; ITGA4 (BioGRID) [PMID 22623428]; ITGB3BP (IntAct) [PMID 16169070]; KARS1 (BioGRID) [PMID 34079125]; KGD4 (BioGRID) [PMID 34079125]; KIDINS220 (IntAct/BioGRID) [PMID 29128334]; KIF14 (BioGRID) [PMID 31586073]; KIF20A (BioGRID) [PMID 31586073]; KIF5B (BioGRID) [PMID 35831314].
PDHA1 interacts with KPNB1 (IntAct/BioGRID) [PMID 29128334]; KRT17 (BioGRID) [PMID 29859926]; KRT79 (BioGRID) [PMID 34079125]; LAMTOR2 (BioGRID) [PMID 31536960]; LARS2 (BioGRID) [PMID 34079125]; LBR (IntAct/BioGRID) [PMID 29128334]; LDHA (BioGRID) [PMID 26344197]; LDHAL6A (IntAct/BioGRID) [PMID 29128334]; LDHB (BioGRID) [PMID 26344197]; LETM1 (BioGRID) [PMID 34079125]; LIAS (BioGRID) [PMID 34079125]; LIG1 (BioGRID) [PMID 35831314]; LIMA1 (IntAct/BioGRID) [PMID 29128334]; LMNA (IntAct/BioGRID) [PMID 29128334]; LMNB1 (IntAct/BioGRID) [PMID 29128334]; LONP1 (BioGRID) [PMID 34079125]; LRPPRC (IntAct/BioGRID) [PMID 28892042, 29128334, 32877691, 34079125]; LRRC59 (IntAct/BioGRID) [PMID 29128334, 31536960]; LRRK2 (IntAct) [PMID 31046837]; LSM12 (IntAct/BioGRID) [PMID 29128334]; LUC7L (IntAct/BioGRID) [PMID 29128334]; LYPLAL1 (BioGRID) [PMID 34079125]; LYRM7 (BioGRID) [PMID 34079125]; MACROH2A1 (IntAct/BioGRID) [PMID 29128334]; MALSU1 (IntAct) [PMID 28892042].
PDHA1 interacts with MAP1B (BioGRID) [PMID 35777956]; MAP4K1 (IntAct/BioGRID) [PMID 29128334]; MAPT (IntAct) [PMID 35063084]; MARS1 (IntAct/BioGRID) [PMID 29128334]; MCAT (IntAct) [PMID 28892042]; MCCC2 (BioGRID) [PMID 34079125]; MCM3 (BioGRID) [PMID 35831314]; MCM5 (BioGRID) [PMID 35831314]; MCUB (BioGRID) [PMID 32877691]; MCUR1 (BioGRID) [PMID 32877691]; MDH2 (IntAct/BioGRID) [PMID 29128334, 32877691, 34079125]; ME2 (BioGRID) [PMID 34079125]; METTL15 (BioGRID) [PMID 32877691, 34079125]; METTL17 (BioGRID) [PMID 32877691]; MGME1 (BioGRID) [PMID 34079125]; MGST3 (BioGRID) [PMID 31536960]; MICALL2 (BioGRID) [PMID 36307841]; MICOS10 (BioGRID) [PMID 31536960]; MICU1 (BioGRID) [PMID 34079125]; MIEF1 (IntAct) [PMID 28892042]; MIF (BioGRID) [PMID 33961781]; MMAB (BioGRID) [PMID 34079125]; MMGT1 (IntAct/BioGRID) [PMID 29128334]; MMUT (BioGRID) [PMID 34079125]; MRM3 (IntAct/BioGRID) [PMID 28892042, 34079125].
PDHA1 interacts with MRPL10 (BioGRID) [PMID 34079125]; MRPL11 (BioGRID) [PMID 32877691]; MRPL12 (BioGRID) [PMID 34079125]; MRPL13 (IntAct/BioGRID) [PMID 29128334]; MRPL14 (IntAct/BioGRID) [PMID 29128334]; MRPL19 (BioGRID) [PMID 34079125]; MRPL2 (IntAct/BioGRID) [PMID 29128334]; MRPL20 (BioGRID) [PMID 34079125]; MRPL23 (IntAct/BioGRID) [PMID 29128334]; MRPL24 (BioGRID) [PMID 34079125]; MRPL37 (BioGRID) [PMID 34079125]; MRPL41 (BioGRID) [PMID 34079125]; MRPL42 (BioGRID) [PMID 34079125]; MRPL44 (BioGRID) [PMID 34079125]; MRPL45 (BioGRID) [PMID 34079125]; MRPL46 (BioGRID) [PMID 34079125]; MRPL48 (BioGRID) [PMID 34079125]; MRPL58 (BioGRID) [PMID 32877691]; MRPS11 (BioGRID) [PMID 34079125]; MRPS12 (BioGRID) [PMID 32877691]; MRPS14 (BioGRID) [PMID 34079125]; MRPS15 (BioGRID) [PMID 34079125]; MRPS16 (BioGRID) [PMID 34079125]; MRPS17 (BioGRID) [PMID 34079125]; MRPS18B (BioGRID) [PMID 34079125].
PDHA1 interacts with MRPS2 (BioGRID) [PMID 34079125]; MRPS22 (BioGRID) [PMID 34079125]; MRPS23 (BioGRID) [PMID 34079125]; MRPS24 (BioGRID) [PMID 34079125]; MRPS25 (BioGRID) [PMID 34079125]; MRPS26 (BioGRID) [PMID 32877691, 34079125]; MRPS27 (BioGRID) [PMID 34079125]; MRPS28 (BioGRID) [PMID 34079125]; MRPS31 (BioGRID) [PMID 34079125]; MRPS34 (BioGRID) [PMID 34079125]; MRPS35 (BioGRID) [PMID 34079125]; MRPS5 (BioGRID) [PMID 34079125]; MRPS6 (BioGRID) [PMID 34079125]; MRPS7 (BioGRID) [PMID 34079125]; MRPS9 (BioGRID) [PMID 34079125]; MRRF (BioGRID) [PMID 32877691, 34079125]; MSN (BioGRID) [PMID 22863883]; MT-CO2 (BioGRID) [PMID 31536960]; MTA2 (IntAct/BioGRID) [PMID 29128334]; MTCH2 (IntAct/BioGRID) [PMID 29128334, 31536960]; MTERF3 (IntAct/BioGRID) [PMID 28892042, 32877691]; MTERF4 (IntAct) [PMID 28892042]; MTFMT (BioGRID) [PMID 32877691]; MTG1 (BioGRID) [PMID 32877691]; MTG2 (IntAct/BioGRID) [PMID 28892042, 32877691].
PDHA1 interacts with MTHFD1L (BioGRID) [PMID 34079125]; MTHFD2 (BioGRID) [PMID 34079125]; MTIF2 (BioGRID) [PMID 32877691, 34079125]; MTIF3 (BioGRID) [PMID 32877691]; MTNAP1 (BioGRID) [PMID 32877691, 34079125]; MTO1 (BioGRID) [PMID 34079125]; MTPAP (BioGRID) [PMID 34079125]; MTRES1 (BioGRID) [PMID 32877691]; MTRF1 (BioGRID) [PMID 32877691]; MTRF1L (BioGRID) [PMID 32877691, 34079125]; MTRFR (BioGRID) [PMID 32877691]; MYC (BioGRID) [PMID 29467282, 36424410]; MYH11 (IntAct/BioGRID) [PMID 29128334]; MYL12A (BioGRID) [PMID 31536960]; MYO1B (IntAct/BioGRID) [PMID 29128334]; MYO1D (IntAct/BioGRID) [PMID 29128334]; MYO6 (IntAct/BioGRID) [PMID 29128334]; NAA10 (BioGRID) [PMID 34079125, 35831314]; NAA15 (BioGRID) [PMID 35831314]; NAPA (IntAct) [PMID 28877994]; NAPG (IntAct) [PMID 28877994]; NARS2 (BioGRID) [PMID 34079125]; NCAPD3 (IntAct) [PMID 29028794]; NCBP1 (IntAct/BioGRID) [PMID 29128334, 35831314]; NCDN (BioGRID) [PMID 22863883].
PDHA1 interacts with NDUFA10 (BioGRID) [PMID 34079125]; NDUFA12 (BioGRID) [PMID 34079125]; NDUFA4 (BioGRID) [PMID 31536960, 34079125]; NDUFA6 (BioGRID) [PMID 34079125]; NDUFA8 (BioGRID) [PMID 31536960]; NDUFA9 (BioGRID) [PMID 31536960]; NDUFAB1 (IntAct) [PMID 28892042]; NDUFAF1 (BioGRID) [PMID 34079125]; NDUFAF2 (BioGRID) [PMID 34079125]; NDUFAF4 (BioGRID) [PMID 34079125]; NDUFAF5 (BioGRID) [PMID 34079125]; NDUFAF7 (BioGRID) [PMID 34079125]; NDUFS1 (BioGRID) [PMID 31536960, 34079125]; NDUFS2 (BioGRID) [PMID 31536960, 34079125]; NDUFS3 (BioGRID) [PMID 31536960, 34079125]; NDUFS5 (BioGRID) [PMID 31536960]; NDUFS6 (IntAct/BioGRID) [PMID 29128334, 34079125]; NDUFS7 (BioGRID) [PMID 31536960, 34079125]; NDUFS8 (BioGRID) [PMID 31536960]; NDUFV1 (BioGRID) [PMID 26344197, 31536960]; NDUFV3 (BioGRID) [PMID 34079125]; NEFM (IntAct/BioGRID) [PMID 29128334]; NFKB1 (IntAct) [PMID 25609649]; NFS1 (BioGRID) [PMID 34079125]; NFU1 (BioGRID) [PMID 34079125].
PDHA1 interacts with NFX1 (BioGRID) [PMID 31059266]; NGRN (BioGRID) [PMID 32877691, 34079125]; NIPSNAP1 (BioGRID) [PMID 31536960, 34079125]; NLN (IntAct/BioGRID) [PMID 29128334]; NME4 (BioGRID) [PMID 34079125]; NNT (BioGRID) [PMID 31536960, 34079125]; NOA1 (IntAct/BioGRID) [PMID 28892042, 34079125]; NOP58 (IntAct/BioGRID) [PMID 29128334]; NR2C2 (BioGRID) [PMID 30463901]; NR3C1 (BioGRID) [PMID 31182584, 35124280]; NRP1 (BioGRID) [PMID 34709727]; NSUN2 (BioGRID) [PMID 34079125]; NSUN4 (IntAct) [PMID 28892042]; NT5DC2 (BioGRID) [PMID 34079125]; NTRK1 (BioGRID) [PMID 25921289]; NUDCD1 (BioGRID) [PMID 35831314]; NUDT19 (BioGRID) [PMID 34079125]; NUMA1 (IntAct/BioGRID) [PMID 29128334]; NUP107 (IntAct/BioGRID) [PMID 29128334]; NUP35 (BioGRID) [PMID 32344865]; NUP62 (IntAct/BioGRID) [PMID 29128334]; NUP93 (IntAct/BioGRID) [PMID 29128334]; NUPR1 (BioGRID) [PMID 32780723]; OAT (BioGRID) [PMID 34079125]; OGDH (IntAct/BioGRID) [PMID 22939629, 26344197, 28892042, 31536960, 34079125].
PDHA1 interacts with OTC (BioGRID) [PMID 32877691]; OXA1L (BioGRID) [PMID 34079125]; OXSM (BioGRID) [PMID 34079125]; P4HB (IntAct/BioGRID) [PMID 29128334]; PABPC1 (IntAct/BioGRID) [PMID 29128334]; PABPN1 (IntAct/BioGRID) [PMID 29128334]; PALM2AKAP2 (IntAct/BioGRID) [PMID 29128334]; PARD6B (BioGRID) [PMID 35831314]; PARK7 (IntAct/BioGRID) [PMID 29128334]; PARN (BioGRID) [PMID 35831314]; PCK2 (BioGRID) [PMID 34079125]; PDCD6IP (IntAct/BioGRID) [PMID 29128334]; PDE12 (BioGRID) [PMID 34079125]; PDHB (IntAct/DIP/BioGRID) [PMID 7864652, 12651851, 19081061, 22939629, 26186194, 26344197 and 7 more]; PDHX (BioGRID/HPRD) [PMID 14638692, 22939629, 34079125, 35831314]; PDIA3 (IntAct/BioGRID) [PMID 29128334]; PDK1 (IntAct/BioGRID/HPRD) [PMID 7782287, 12676647, 22195962, 24486017, 26186194, 27505672 and 3 more]; PDK2 (IntAct/BioGRID/HPRD) [PMID 12676647, 27505672, 28892042, 34079125]; PDK3 (BIND/IntAct/BioGRID/HPRD) [PMID 12676647, 15861126, 27505672, 28514442, 28892042, 33961781 and 1 more]; PDK4 (IntAct/HPRD) [PMID 12676647, 19081061, 27505672]; PDP1 (IntAct/BioGRID/HPRD) [PMID 7782287, 24486017, 34079125]; PDPR (BioGRID) [PMID 34079125]; PDSS1 (BioGRID) [PMID 34079125]; PHB1 (BioGRID) [PMID 27025967, 31536960]; PHB2 (BioGRID) [PMID 31536960, 34079125].
PDHA1 interacts with PHF5A (IntAct/BioGRID) [PMID 29128334]; PHF6 (IntAct/BioGRID) [PMID 29128334]; PHGDH (IntAct) [PMID 28877994]; PITRM1 (BioGRID) [PMID 34079125]; PJA2 (BioGRID) [PMID 35918402]; PLEC (IntAct/BioGRID) [PMID 29128334]; PLEKHA4 (BioGRID) [PMID 31091453]; PLEKHA7 (IntAct) [PMID 28877994]; PLEKHG7 (BioGRID) [PMID 32203420]; PLRG1 (IntAct/BioGRID) [PMID 29128334]; PMPCA (BioGRID) [PMID 32877691]; PMPCB (BioGRID) [PMID 32877691]; PNN (IntAct/BioGRID) [PMID 29128334]; PNPLA8 (BioGRID) [PMID 34079125]; PNPT1 (BioGRID) [PMID 34079125]; POC5 (IntAct) [PMID 35709258]; POLDIP2 (BioGRID) [PMID 34079125]; POLDIP3 (IntAct/BioGRID) [PMID 29128334]; POLG (BioGRID) [PMID 34079125]; POLR3E (BioGRID) [PMID 35271311]; POLRMT (IntAct/BioGRID) [PMID 28892042, 34079125]; POR (BioGRID) [PMID 31536960]; PPA2 (BioGRID) [PMID 34079125]; PPIF (BioGRID) [PMID 34079125]; PPP1R2 (BioGRID) [PMID 22863883].
PDHA1 interacts with PPP1R9B (IntAct/BioGRID) [PMID 29128334]; PPT1 (BioGRID) [PMID 25865307, 26217791]; PQBP1 (IntAct/BioGRID) [PMID 29128334]; PRC1 (BioGRID) [PMID 31586073]; PRCP (BioGRID) [PMID 35831314]; PRDX3 (BioGRID) [PMID 34079125]; PREPL (BioGRID) [PMID 34079125]; PREX2 (BioGRID) [PMID 32203420]; PRKAB1 (IntAct) [PMID 17353931]; PRKN (BioGRID) [PMID 35256949, 35509820]; PRORP (BioGRID) [PMID 34079125]; PRPF19 (IntAct/BioGRID) [PMID 29128334]; PRPF38A (IntAct/BioGRID) [PMID 29128334]; PRPF6 (IntAct/BioGRID) [PMID 29128334]; PRPH (IntAct/BioGRID) [PMID 29128334]; PSPC1 (IntAct/BioGRID) [PMID 29128334]; PTBP1 (IntAct/BioGRID) [PMID 26344197, 29128334]; PTCD1 (IntAct) [PMID 28892042]; PTCD3 (BioGRID) [PMID 34079125]; PTEN (BioGRID) [PMID 30631154]; PTGES2 (BioGRID) [PMID 31536960]; PTPMT1 (BioGRID) [PMID 34079125]; PTRH1 (BioGRID) [PMID 33961781]; PUS1 (BioGRID) [PMID 34079125]; PYCR1 (IntAct/BioGRID) [PMID 29128334, 34079125].
PDHA1 interacts with PYCR2 (IntAct/BioGRID) [PMID 29128334, 34079125]; QRSL1 (BioGRID) [PMID 34079125]; RAB11A (IntAct/BioGRID) [PMID 29128334]; RAB1A (IntAct/BioGRID) [PMID 29128334]; RAB1B (IntAct/BioGRID) [PMID 29128334]; RAB5C (IntAct/BioGRID) [PMID 29128334]; RAB5IF (BioGRID) [PMID 31536960]; RAB7A (IntAct/BioGRID) [PMID 26344197, 29128334, 31536960]; RAF1 (IntAct/BioGRID) [PMID 36244648, 37045861]; RANGAP1 (IntAct/BioGRID) [PMID 29128334]; RARS1 (IntAct/BioGRID) [PMID 29128334]; RARS2 (BioGRID) [PMID 34079125]; RBFA (BioGRID) [PMID 34079125]; RBM23 (IntAct/BioGRID) [PMID 29128334]; RBM27 (IntAct/BioGRID) [PMID 29128334]; RBM4 (IntAct/BioGRID) [PMID 29128334]; RBM8A (IntAct/BioGRID) [PMID 29128334]; RBMX (BioGRID) [PMID 35831314]; RBSN (BioGRID) [PMID 35271311]; RCN2 (BioGRID) [PMID 31536960]; RECQL4 (BioGRID) [PMID 29229926]; RHOA (IntAct/BioGRID) [PMID 29128334]; RHOG (BioGRID) [PMID 31871319]; RIGI (BioGRID) [PMID 32513696]; RIOK1 (BioGRID) [PMID 21081503].
PDHA1 interacts with RPA1 (IntAct/BioGRID) [PMID 29128334, 35831314]; RPA3 (IntAct/BioGRID) [PMID 29128334, 35831314]; RPL10A (IntAct/BioGRID) [PMID 29128334]; RPL12 (IntAct/BioGRID) [PMID 29128334]; RPL13A (IntAct/BioGRID) [PMID 29128334]; RPL28 (IntAct/BioGRID) [PMID 29128334]; RPL3 (BioGRID) [PMID 34079125]; RPL30 (IntAct/BioGRID) [PMID 29128334]; RPL32 (IntAct/BioGRID) [PMID 29128334]; RPL35 (IntAct/BioGRID) [PMID 29128334]; RPN1 (IntAct/BioGRID) [PMID 28877994, 29128334]; RPN2 (IntAct/BioGRID) [PMID 29128334]; RPRD1B (IntAct) [PMID 28877994]; RPS27 (BioGRID) [PMID 34079125]; RPSA (IntAct) [PMID 28877994]; RPUSD3 (BioGRID) [PMID 32877691]; RPUSD4 (BioGRID) [PMID 32877691]; RRBP1 (IntAct/BioGRID) [PMID 28877994, 29128334]; RSPRY1 (IntAct) [PMID 28877994]; RTN4IP1 (BioGRID) [PMID 34079125]; RUVBL2 (IntAct/BioGRID) [PMID 29128334]; SAFB (IntAct/BioGRID) [PMID 28877994, 29128334]; SARNP (IntAct/BioGRID) [PMID 29128334]; SARS2 (BioGRID) [PMID 34079125]; SCAMP3 (IntAct/BioGRID) [PMID 29128334].
PDHA1 interacts with SCCPDH (BioGRID) [PMID 31536960]; SCP2 (IntAct/BioGRID) [PMID 29128334]; SDC4 (IntAct) [PMID 28877994]; SDHA (IntAct/BioGRID) [PMID 22939629, 29128334, 34079125]; SDHAF3 (BioGRID) [PMID 34079125]; SDHB (BioGRID) [PMID 26344197, 34079125]; SEC13 (IntAct) [PMID 28877994]; SEC16A (IntAct/BioGRID) [PMID 29128334]; SEC22B (IntAct/BioGRID) [PMID 29128334]; SEC23A (IntAct) [PMID 28877994]; SEC23B (IntAct) [PMID 28877994]; SEC24C (IntAct) [PMID 28877994]; SEH1L (IntAct) [PMID 28877994]; SEMA7A (IntAct) [PMID 28877994]; SEPHS1 (IntAct) [PMID 28877994]; SEPTIN2 (IntAct) [PMID 28877994]; SEPTIN7 (IntAct) [PMID 28877994]; SEPTIN9 (IntAct/BioGRID) [PMID 29128334]; SERBP1 (IntAct/BioGRID) [PMID 29128334]; SERPINH1 (IntAct/BioGRID) [PMID 28877994, 29128334, 34079125]; SET (IntAct) [PMID 28877994]; SETD1A (IntAct) [PMID 28877994]; SF1 (IntAct) [PMID 28877994]; SFPQ (IntAct) [PMID 28877994]; SFXN1 (IntAct/BioGRID) [PMID 29128334, 31536960].
PDHA1 interacts with SFXN3 (IntAct/BioGRID) [PMID 29128334]; SGF29 (IntAct) [PMID 28877994]; SGTA (IntAct) [PMID 28877994]; SH3GL1 (IntAct) [PMID 28877994]; SH3KBP1 (IntAct) [PMID 28877994]; SHKBP1 (IntAct) [PMID 28877994]; SHMT2 (IntAct/BioGRID) [PMID 29128334, 34079125]; SIPA1L3 (IntAct) [PMID 28877994]; SIRT3 (BioGRID) [PMID 24486017, 34079125]; SIRT7 (BioGRID) [PMID 22586326]; SLBP (IntAct) [PMID 28877994]; SLC16A1 (BioGRID) [PMID 34079125]; SLC25A10 (BioGRID) [PMID 34079125]; SLC25A11 (BioGRID) [PMID 34079125]; SLC25A13 (IntAct/BioGRID) [PMID 29128334]; SLC25A24 (BioGRID) [PMID 31536960]; SLC25A3 (IntAct/BioGRID) [PMID 29128334]; SLC25A5 (BioGRID) [PMID 34079125]; SLC30A9 (BioGRID) [PMID 34079125]; SLC35B2 (BioGRID) [PMID 35271311]; SLIRP (IntAct/BioGRID) [PMID 28892042, 32877691]; SMARCA5 (IntAct/BioGRID) [PMID 29128334]; SMN1 (IntAct/BioGRID) [PMID 28877994, 29128334]; SMN2 (IntAct/BioGRID) [PMID 28877994, 29128334]; SMS (BioGRID) [PMID 35831314].
PDHA1 interacts with SMTN (IntAct) [PMID 28877994]; SND1 (IntAct/BioGRID) [PMID 29128334]; SNRNP70 (IntAct) [PMID 28877994]; SNW1 (IntAct) [PMID 28877994]; SNX9 (IntAct) [PMID 28877994]; SORBS1 (IntAct) [PMID 28877994]; SORBS2 (IntAct) [PMID 28877994]; SPATA20 (BioGRID) [PMID 34079125]; SPINT1 (IntAct) [PMID 28877994]; SPRTN (BioGRID) [PMID 33567341]; SPRYD4 (BioGRID) [PMID 34079125]; SPTAN1 (IntAct) [PMID 28877994]; SPTBN1 (IntAct) [PMID 28877994]; SQSTM1 (IntAct) [PMID 28877994]; SRC (IntAct) [PMID 28877994]; SRP68 (IntAct/BioGRID) [PMID 29128334]; SRRM2 (IntAct) [PMID 28877994]; SRRT (IntAct/BioGRID) [PMID 28877994, 29128334]; SSBP1 (BioGRID) [PMID 32877691, 34079125]; SSR1 (IntAct) [PMID 28877994]; STAT5A (IntAct/BioGRID) [PMID 26496610, 28514442, 33961781]; STAT5B (IntAct/BioGRID) [PMID 26496610]; STOML2 (IntAct/BioGRID) [PMID 28877994, 29128334, 34079125]; STON2 (IntAct) [PMID 28877994]; STX5 (IntAct/BioGRID) [PMID 29128334].
PDHA1 interacts with SUCLA2 (BioGRID) [PMID 34079125]; SUCLG2 (BioGRID) [PMID 34079125]; SUPT16H (IntAct/BioGRID) [PMID 29128334]; SUPV3L1 (BioGRID) [PMID 34079125]; SURF6 (IntAct/BioGRID) [PMID 29128334]; SYMPK (IntAct/BioGRID) [PMID 29128334]; TACO1 (BioGRID) [PMID 32877691, 34079125]; TAF1 (BIND) [PMID 12808131]; TARDBP (BioGRID) [PMID 29715546]; TARS2 (BioGRID) [PMID 34079125]; TBRG4 (BioGRID) [PMID 32877691, 34079125]; TEAD3 (IntAct/BioGRID) [PMID 24366813]; TECR (BioGRID) [PMID 34079125]; TEFM (BioGRID) [PMID 32877691, 34079125]; TES (BioGRID) [PMID 28378594]; TFAM (BioGRID) [PMID 31536960, 32877691]; TFB1M (IntAct) [PMID 28892042]; TFG (BioGRID) [PMID 35831314]; TFRC (IntAct/BioGRID) [PMID 29128334]; TGFB1 (BioGRID) [PMID 27684187]; THEM4 (BioGRID) [PMID 34079125]; THNSL1 (BioGRID) [PMID 34079125]; THOC1 (IntAct/BioGRID) [PMID 29128334]; THRAP3 (IntAct/BioGRID) [PMID 29128334]; TIMM29 (BioGRID) [PMID 32877691].
PDHA1 interacts with TIMM44 (BioGRID) [PMID 34079125]; TMED10 (IntAct/BioGRID) [PMID 29128334]; TMED4 (IntAct/BioGRID) [PMID 29128334]; TMF1 (IntAct/BioGRID) [PMID 29128334]; TMLHE (BioGRID) [PMID 34079125]; TMPO (IntAct/BioGRID) [PMID 29128334]; TOMM22 (IntAct/BioGRID) [PMID 26344197, 29128334, 31536960]; TOMM40 (IntAct/BioGRID) [PMID 29128334, 31536960]; TOMM5 (BioGRID) [PMID 31536960]; TOP1 (IntAct/BioGRID) [PMID 29128334]; TOP3A (BioGRID) [PMID 34079125]; TOP3B (BioGRID) [PMID 34709727]; TP53 (IntAct/BioGRID) [PMID 29128334]; TPM3 (IntAct/BioGRID) [PMID 29128334]; TPR (IntAct/BioGRID) [PMID 29128334]; TRAP1 (IntAct/BioGRID) [PMID 29128334, 34079125]; TRIM2 (BioGRID) [PMID 26344197]; TRIM25 (BioGRID) [PMID 29117863]; TRIM28 (BioGRID) [PMID 29955894]; TRIM3 (BioGRID) [PMID 26344197]; TRIM67 (BioGRID) [PMID 36215168]; TRIT1 (BioGRID) [PMID 34079125]; TRMT1 (BioGRID) [PMID 34079125]; TRMT10C (BioGRID) [PMID 34079125]; TRMT5 (BioGRID) [PMID 34079125].
PDHA1 interacts with TRMT61B (BioGRID) [PMID 34079125]; TRUB2 (BioGRID) [PMID 32877691]; TSFM (BioGRID) [PMID 32877691, 34079125]; TUBB (BioGRID) [PMID 34079125]; TUBB2A (BioGRID) [PMID 34079125]; TUBB2B (BioGRID) [PMID 34079125]; TUFM (BioGRID) [PMID 32877691]; TWNK (BioGRID) [PMID 34079125]; UBA6 (BioGRID) [PMID 35831314]; UBAC2 (BioGRID) [PMID 34079125]; UBC (BioGRID) [PMID 16196087]; UBE2M (BioGRID) [PMID 28581483]; UBQLN2 (BioGRID) [PMID 30442662]; UBR7 (BioGRID) [PMID 29511261]; UFL1 (BioGRID) [PMID 32807901]; UQCC1 (BioGRID) [PMID 34079125]; UQCRC1 (IntAct/BioGRID) [PMID 29128334, 31536960]; UQCRC2 (IntAct/BioGRID) [PMID 29128334, 31536960, 34079125]; UQCRFS1 (BioGRID) [PMID 34079125]; UQCRH (BioGRID) [PMID 31536960]; UQCRQ (BioGRID) [PMID 31536960]; USO1 (IntAct/BioGRID) [PMID 29128334]; USP19 (IntAct/BioGRID) [PMID 19615732]; USP48 (BioGRID) [PMID 35831314]; VARS2 (BioGRID) [PMID 34079125].
PDHA1 interacts with VCAM1 (IntAct) [PMID 22623428]; VCL (BioGRID) [PMID 22863883]; VDAC1 (IntAct/BioGRID) [PMID 29128334, 31536960]; VDAC2 (IntAct/BioGRID) [PMID 29128334, 31536960]; VDAC3 (BioGRID) [PMID 31536960]; VWA8 (BioGRID) [PMID 32877691, 34079125]; WARS2 (BioGRID) [PMID 34079125]; WDR20 (IntAct/BioGRID) [PMID 19615732]; WTAP (IntAct/BioGRID) [PMID 29128334]; WWOX (BioGRID) [PMID 30619736]; YARS2 (IntAct/BioGRID) [PMID 28892042, 34079125]; YBX1 (IntAct) [PMID 28892042]; ZC3H14 (IntAct/BioGRID) [PMID 29128334]; ZC3HAV1 (IntAct/BioGRID) [PMID 29128334]; ZNF782 (BioGRID) [PMID 31536960]; ZRANB1 (BioGRID) [PMID 35944360].
PDHA1 is affected by (R)-lipoate (IntAct) [PMID 14681455, 19081061, 19240034, 24534072, 29608861]; FAD (IntAct) [PMID 14681455, 19081061, 19240034, 24534072, 29608861]; magnesium(2+) (IntAct) [PMID 11752427, 11795479, 14681455]; thiamine(1+) diphosphate(3-) (IntAct) [PMID 11752427, 11795479, 14681455, 19081061, 19240034, 24534072 and 1 more].
PDHA1 is in a complex with DLAT (IntAct) [PMID 14681455, 19081061, 19240034, 24534072, 29608861]; DLD (IntAct) [PMID 14681455, 19081061, 19240034, 24534072, 29608861]; PDHB (IntAct) [PMID 11752427, 11795479, 14681455, 19081061, 19240034, 24534072 and 1 more]; PDHX (IntAct) [PMID 14681455, 19081061, 19240034, 24534072, 29608861].